# PSORALEN

Organism: Homo sapiens
Source: DGIdb

Targets (7):
- CYP2C19 (cytochrome P450 family 2 subfamily C member 19): DTC
- CYP3A4 (cytochrome P450 family 3 subfamily A member 4): DTC
- CYP2C9 (cytochrome P450 family 2 subfamily C member 9): DTC
- HSD17B10 (hydroxysteroid 17-beta dehydrogenase 10): DTC
- MAOA (monoamine oxidase A): TTD
- MPO (myeloperoxidase): NCI
- CYP2D6 (cytochrome P450 family 2 subfamily D member 6 (gene/pseudogene)): DTC
